# regulation of lipid catabolic process

Organism: Homo sapiens
Source: Harmonizome dataset GO Biological Process Annotations 2023
Set type: biological process
Association: gene-biological process associations from curated gene annotations
Measurement: association by literature curation

Any process that modulates the frequency, rate, or extent of the chemical reactions and pathways resulting in the breakdown of lipids. (Gene Ontology, GO_0050994)

Genes (24):
- TYSND1 (trypsin like peroxisomal matrix peptidase 1)
- ABCD1 (ATP binding cassette subfamily D member 1)
- IL1B (interleukin 1 beta)
- PRKAA1 (protein kinase AMP-activated catalytic subunit alpha 1)
- ABCB11 (ATP binding cassette subfamily B member 11)
- ALK (ALK receptor tyrosine kinase)
- ADRA2A (adrenoceptor alpha 2A)
- APOA2 (apolipoprotein A2)
- FLNB (filamin B)
- TNF (tumor necrosis factor)
- RARRES2 (retinoic acid receptor responder 2)
- APOA5 (apolipoprotein A5)
- LONP2 (lon peptidase 2, peroxisomal)
- HCAR2 (hydroxycarboxylic acid receptor 2)
- HPGD (15-hydroxyprostaglandin dehydrogenase)
- PDE3B (phosphodiesterase 3B)
- APOC3 (apolipoprotein C3)
- SIRT6 (sirtuin 6)
- ANGPTL3 (angiopoietin like 3)
- INS (insulin)
- BSCL2 (BSCL2 lipid droplet biogenesis associated, seipin)
- CIDEC (cell death inducing DFFA like effector c)
- APOC1 (apolipoprotein C1)
- CIDEA (cell death inducing DFFA like effector a)

Link: http://amigo.geneontology.org/amigo/term/GO_0050994
